# PD184095

Organism: Homo sapiens
Source: Probes & Drugs

Targets (11):
- PDE1A (phosphodiesterase 1A): biochemical pActivity 5.16
- PDE1B (phosphodiesterase 1B): biochemical pActivity 5.16
- PDE2A (phosphodiesterase 2A): biochemical pActivity 4.77
- PDE4A (phosphodiesterase 4A): biochemical pActivity 5.12
- PDE4B (phosphodiesterase 4B): biochemical pActivity 5.12
- PDE4C (phosphodiesterase 4C): biochemical pActivity 5.12
- PDE4D (phosphodiesterase 4D): biochemical pActivity 5.12
- PDE5A (phosphodiesterase 5A): biochemical pActivity 6.51
- PTGS1 (prostaglandin-endoperoxide synthase 1): biochemical pActivity 4.85
- PTGS2 (prostaglandin-endoperoxide synthase 2): biochemical pActivity 4.85
- TBXAS1 (thromboxane A synthase 1): biochemical pActivity 6.08
